Beta-hexosaminidase subunit alpha (HEXA)
Therapeutic Target Database, clinical trial target

Gene: HEXA
Synonyms: Beta-N-acetylhexosaminidase subunit alpha; Hexosaminidase subunit A; N-acetyl-beta-glucosaminidase subunit alpha
Class: Glycosyl hydrolase
EC number: EC 3.2.1.52
Function: Hydrolyzes the non-reducing end N-acetyl-D-hexosamine and/or sulfated N-acetyl-D-hexosamine of glycoconjugates, such as the oligosaccharide moieties from proteins and neutral glycolipids, or from certain mucopolysaccharides (PubMed:11707436, PubMed:9694901, PubMed:8672428, PubMed:8123671). The isozyme S is as active as the isozyme A on the anionic bis-sulfated glycans, the chondroitin-6-sulfate trisaccharide (C6S-3), and the dermatan sulfate pentasaccharide, and the sulfated glycosphingolipid SM2 (PubMed:11707436). The isozyme B does not hydrolyze each of these substrates, however hydrolyzes efficiently neutral oligosaccharide (PubMed:11707436). Only the isozyme A is responsible for the degradation of GM2 gangliosides in the presence of GM2A (PubMed:9694901, PubMed:8672428, PubMed:8123671). {ECO:0000269|PubMed:11707436, ECO:0000269|PubMed:8123671, ECO:0000269|PubMed:8672428, ECO:0000269|PubMed:9694901}.

Drugs by highest clinical status
Phase 1/2: TSHA-101
Phase 1: AXO-AAV-GM2
